Organism: Macaca mulatta
Source: Gene Ontology annotations
Aspect: biological process
Evidence codes: IEA electronic annotation

Genes annotated directly (1):
- SRC (SRC proto-oncogene, non-receptor tyrosine kinase): involved in, IEA

GO term: positive regulation of dephosphorylation
Any process that activates or increases the frequency, rate or extent of removal of phosphate groups from a molecule.
Identifier: GO:0035306
Synonyms: up regulation of dephosphorylation; up-regulation of dephosphorylation; upregulation of dephosphorylation
Parent terms: is a regulation of dephosphorylation; is a positive regulation of phosphate metabolic process
Regulates: positively regulates dephosphorylation
